Organism: Homo sapiens
Source: Harmonizome dataset InterPro Predicted Protein Domain Annotations
Set type: protein domain
Association: protein-protein domain associations by sequence similarity to domain signatures
Measurement: association by computational motif search

Genes (7):
- CRMP1 (collapsin response mediator protein 1)
- DPYS (dihydropyrimidinase)
- DPYSL2 (dihydropyrimidinase like 2)
- DPYSL3 (dihydropyrimidinase like 3)
- DPYSL4 (dihydropyrimidinase like 4)
- DPYSL5 (dihydropyrimidinase like 5)
- GDA (guanine deaminase)

Gene list: Amidohydrolase 1
Link: https://www.ebi.ac.uk/interpro/entry/IPR006680
